Organism: Mus musculus
Source: MSigDB 2026.2.Mm, GO biological process

Members (224):
Abcc9, Acta1, Actn3, Adrb2, Akirin1, Ankrd1, Ankrd2, Ankrd33, Ark2n, Arrdc2, Asb2, Asnsd1, Ass1, Atf3, B4galnt2, Bcl2, Bcl9, Bcl9l, Bin3, Bmal1, Btg2, Cacna1s, Capn3, Casq1, Cav1,
Cav2, Ccnt2, Cdk5, Cdon, Cfl2, Cflar, Chrna1, Chrnd, Cited2, Cntfr, Cntnap1, Cntnap2, Col19a1, Col6a1, Cops2, Crhr2, Ctnnb1, Cyp26b1, Ddx17, Ddx5, Des, Disp1, Dll1, Dmd, Dmrta2,
Dner, Eef2, Egr1, Egr2, Eln, Emd, Eomes, Ep300, Ephb1, Ero1a, Fbxo22, Fer1l6, Fgfrl1, Fkrp, Fktn, Flnb, Fos, Foxl2, Foxn2, Foxp1, Foxp2, Fxr1, Gata4, Gm20517, Gmppa,
Gpc1, Gpcpd1, Gpx1, Gtf3c5, Hdac4, Hdac5, Hdac9, Heyl, Hivep3, Hlf, Hlx, Hmg20b, Hmgcr, Homer1, Hoxd10, Hoxd9, Hsd17b1, Hspa8, Igf2, Kat8, Kel, Klf5, Klhl40, Klhl41, Large1,
Lemd2, Lemd3, Lmod3, Maff, Mapk14, Mbnl1, Mcub, Mef2c, Mef2d, Megf10, Meox2, Met, Mettl21c, Mettl8, Mir214, Mir669a-2, Mir669a-3, Mir675, Mnx1, Msc, Mstn, Mtm1, Myc, Myf5, Myf6,
Myh14, Myh15, Myl6, Myl6b, Mylk2, Mylpf, Mymx, Myocd, Myod1, Myog, Myom1, Myorg, Myoz1, Myoz2, Myoz3, Myt1, Negr1, Neurl1a, Nf1, Nfatc3, Nfix, Nln, Notch1, Nphs1, Nr1d2,
Nr2f2, Nr4a1, Nras, Nupr1, P2rx2, Pax3, Pax5, Pax7, Phox2b, Pitx1, Pitx2, Plagl1, Plec, Pmp22, Popdc1, Ppif, Ppp3ca, Ppp3cb, Prkaa1, Psma6, Rb1, Rbfox1, Rbm24, Rcan1, Rhoa,
Rps6kb1, Rtl1, Ryr1, S100b, Sap30, Scn11a, Scx, Selenon, Shh, Shox2, Sin3b, Six1, Six4, Ski, Skil, Smo, Smyd1, Snhg15, Snw1, Sox11, Sox8, Spg11, Srpk3, Stac3, Stra6,
Svil, Synb, Tbx1, Tcf21, Tcf7l2, Tgfb1, Tll2, Tsc22d3, Twist1, Uqcc2, Usp19, Usp2, Vamp5, Vax1, Vgll2, Vps54, Vrk3, Wnt10b, Wnt3a, Wt1, Xk, Ybx3, Zbtb18, Zfp689

Set: GOBP_SKELETAL_MUSCLE_ORGAN_DEVELOPMENT
skeletal muscle organ development
Exact source: GO:0060538
